Organism: Homo sapiens
Source: Harmonizome dataset GO Biological Process Annotations 2023
Set type: biological process
Association: gene-biological process associations from curated gene annotations
Measurement: association by literature curation

Genes (6):
GFI1 TNF SNAI1 NFKB1 IFNG SNAI2

Gene set: regulation of vitamin D biosynthetic process
Any process that modulates the rate frequency or extent of a vitamin D biosynthetic process. Vitamin D biosynthesis is the chemical reactions and pathways resulting in the formation of vitamin D, any of a group of related, fat-soluble compounds that are derived from delta-5,7 steroids and play a central role in calcium metabolism. Specific forms of vitamin D include calciferol (ergocalciferol; vitamin D2) and cholecalciferol (calciol; vitamin D3). (Gene Ontology, GO_0060556)
Link: http://amigo.geneontology.org/amigo/term/GO_0060556
